NFATC1 (nuclear factor of activated T cells 1)
Homo sapiens, ChEA3 tissue library, colon

Content: genes co-expressed with the factor in samples of this tissue

Co-expressed genes (300):
TGFB1, ITPRIP, GNAI2, FLI1, SH3TC1, S1PR1, IQSEC1, GIMAP8, GIMAP5, GRAP, PACS1, LRRC8C, HHEX, CSGALNACT1, RIPOR1, GIMAP6, MFNG, HDAC7, PRKCH, MAP3K3, MAP4K2, SH2D3C, SIRPA, PPP1R18, PPM1F,
SPHK1, PECAM1, PLXND1, CALHM2, INKA1, PPP1R16B, ELK3, ARAP3, SEC14L1, MSN, LRRC70, FMNL3, GRAPL, PEAR1, A4GALT, GIPC3, GIMAP1-GIMAP5, CYB5R3, ETS1, SCARF1, PREX1, AFAP1L1, CMTM3, CHST15, SH2B3,
SIPA1, RGL2, RHBDF2, AC255361.1, FLT4, NHSL2, RCSD1, MAPK11, ITGB3, KANK3, ZNF362, RASA3, TGFBR2, RHOJ, PIP5K1C, PLEKHO2, RGCC, FES, GIMAP4, PDE2A, GRAMD1A, NFATC2, LDB2, TAL1, DYSF,
MRTFA, HCRTR1, GPRC5B, MOB3A, TIE1, FLOT2, RAPGEF1, ADAMTS10, ZYX, BCL6B, PKN1, STK10, LAMP3, ZNF521, TDRD10, GIMAP7, FYN, PTPRE, PIP4K2A, ABCA4, GNG11, TMEM235, ERG, TBX1, VWFP1,
SLC30A3, PRCP, NFKB2, ARID5A, TBC1D25, COL4A2, RBMS1, SHC1, RELN, HAPLN3, NID1, CIC, CAVIN2, CASP12, STAT5A, PLEKHM2, STRADA, CRTC2, TSPAN14, FBXL7, APOL3, RPS6KA2, RASIP1, SELENON, ZNF467,
CALCRL, MYCT1, TMEM256-PLSCR3, KDR, MMRN1, GMFG, DENND5A, LMO2, TCF7L1, RELA, RASSF2, CDH5, ARHGEF6, EML3, ATP8B2, FCHSD2, PBX2, WWC3, GYPC, FGD5, TMEM255B, AGAP2, LRRC32, CLEC2B, CDK2AP2P2,
DIPK2B, EXOC3L1, MARK4, ITPKB, EFEMP1, GATA3, PLPPR2, CARD8, TCF4, MMP17, IL6ST, HCLS1, TSPAN18, FNBP1, ECSCR, RUNX3, LDB1, RP11-599J14.2, KCTD12, RELT, IFI16, SLC2A6, KLHL4, NRROS, PIEZO2,
ARHGAP31, VWF, TBKBP1, COL4A1, RARA, DENND4B, SKI, CASP4, PHF21A, ELOVL5, INPP5D, MEF2C, NLRP1, PLSCR4, SNN, SEPTIN5, ABLIM3, PHF1, LAPTM5, RASAL3, SUFU, RAB8B, SLC44A2, LAMB2, TMEM109,
ADCY4, SNCA, NRG3, TM4SF18, VIM, SLC43A3, JAK3, STX11, IPCEF1, TM6SF1, WBP2, WIPF1, HOMER3, HLX, EPAS1, RPL13AP5, ANKRD55, PRKACA, PIEZO1, SOX18, SIN3B, RP11-693N9.2, DENND3, KCNIP1, RP11-686D22.3,
GJA4, RIN3, GAB3, PLCG1, RAC2, DEF8, EGFL7, FOXO1, CETP, APBA2, PPM1M, PDGFB, ANGPT2, TRIM8, P4HA3, SHE, TBC1D9, GIT2, ZNF512B, GRINA, OTOF, ARHGEF15, PCDH12, MYADM, EHD2,
GBGT1, ARHGEF3, ROBO4, NOD1, PALM2AKAP2, GALNT18, CYRIA, GJA1, LYL1, TMEM88, PKHD1L1, PITPNC1, ARHGEF1, THEMIS2, PODXL, THSD1, ARHGDIB, RNF166, RAB31, GNA12, SLC12A4, ERF, TAMALIN, PARVG, SYNGAP1,
ORAI1, ART4, DGKZ, CNN2, SNRK, HYAL2, ARRDC2, FAM78A, ANKRD13D, UAP1L1, KCNAB2, CD37, CRTC3, BEND3P2, TLR4, ICOS, GPSM3, RP11-51F16.8, ARHGAP25, SLC39A13, CARD6, PRKD2, KLF7, GNGT2, SH3BP5
